Organism: Mus musculus
Source: Alliance of Genome Resources disease annotations
Evidence codes: IEA electronic annotation

Associated genes (1):
- Nrl (neural retina leucine zipper gene): implicated via orthology, IEA based on NRL (Hsa)

Disease: retinitis pigmentosa 27
A retinitis pigmentosa that has material basis in mutation in the NRL gene on chromosome 14q11.
Identifier: DOID:0110397
Synonyms: RP27
Parent terms: is a autosomal dominant disease; is a retinitis pigmentosa
